involution
Homo sapiens, Harmonizome dataset GeneRIF Biological Term Annotations

Set type: biological term
Association: gene-biological term associations from literature-supported statements describing functions of genes
Measurement: association by literature curation

Genes (20):
- AIF1 (allograft inflammatory factor 1)
- ANXA8 (annexin A8)
- CD36 (CD36 molecule (CD36 blood group))
- CXCL12 (C-X-C motif chemokine ligand 12)
- CXCR4 (C-X-C motif chemokine receptor 4)
- IGF2 (insulin like growth factor 2)
- JAG1 (jagged canonical Notch ligand 1)
- LAMP1 (lysosome associated membrane protein 1)
- LAMP2 (lysosome associated membrane protein 2)
- NOTCH1 (notch receptor 1)
- NOTCH2 (notch receptor 2)
- NOTCH3 (notch receptor 3)
- NOTCH4 (notch receptor 4)
- PECAM1 (platelet and endothelial cell adhesion molecule 1)
- ROCK1 (Rho associated coiled-coil containing protein kinase 1)
- SKIL (SKI like proto-oncogene)
- TGFB1 (transforming growth factor beta 1)
- TP53 (tumor protein p53)
- TYMP (thymidine phosphorylase)
- VEGFA (vascular endothelial growth factor A)
